Phenotype: Increased circulating inosine concentration
Species: Homo sapiens
Database: Human Phenotype Ontology gene annotations
Description: An increased concentration of inosine in the blood circulation.
Identifier: HP:0033339
Parent terms: is a Elevated circulating purine concentration

Genes with this phenotype in their diseases (1):
- PNP (purine nucleoside phosphorylase): purine nucleoside phosphorylase deficiency (OMIM:613179)
